# PHF20 (PHD finger protein 20)

Organism: Homo sapiens
Source: ChEA3 tissue library, pancreas
Content: genes co-expressed with the factor in samples of this tissue

Co-expressed genes (300):
ESF1 SLF1 DDX10 CWC22 NOL8 CCDC112 UPF3B UTP14A NOC3L TAF4B S1PR5 CEP57L1 KIF20B CCDC15 MAP7D3 SMC6 CEP19 INTS13 THOC2 ARL13B DNAJC2 CWC27 FANCB PMS1 PRPF40A
DPYD PPIL4 ZMYM1 CASP8AP2 CDK19 DDX46 PSIP1 ZCWPW1 POLR3G CWF19L2 CAPZA1 SASS6 CCDC77 STX6 ODF2 ITGB3BP ANP32E RIOK1 LYAR DOCK11 ORC3 SLC25A43 USP1 NKRF ZBTB35
CLEC2B DIMT1 KIF15 ZCCHC7 OXNAD1 FANCL TGS1 RBMX2 EIF5B CENPE APOBEC3C GIN1 KIF14 ANKIB1 CPAP RBL1 ZNF449 ZNF367 CPSF3 CCDC138 PRRX2 TMLHE SNTB2 ZC3H15 SLX4IP
RAD50 GPSM2 PARPBP ATG4C PDHX NIFK NDE1 CEP128 PUM3 LIN9 MAK16 IPO11 RPL36A TMEM81 FANCM ZCCHC9 SRPK2 C18orf54 ANKRD34B CEP70 KNL1 UPF2 MRE11 RAD18 RP11-313P13.4
RNF168 CLNS1A PHAX NEIL3 MIS18BP1 APOBEC3F AKAP10 CCDC18 SMC2 MCTP1 WDR75 RAB27B EAF2 BRCC3 HMMR ASPM TAF5 MSL3 HENMT1 CENPK RP11-641D5.1 RAP2B CASTOR1 RTTN ZNF815P
TCFL5 STK4 MND1 DCAF6 BARD1 STRN AIFM1 NUF2 VRK1 KATNA1 CCDC88A CEP170 BLOC1S5 GTF2E1 PRMT3 LIX1L KRIT1 NEDD1 GID4 NPAT PPWD1 ANP32B NRROS METTL4 ME2
USP32 STYX TTLL1 DNAAF10 P2RX5 FAM216A CNTRL DEF6 MITD1 MSH3 RAD54B RPL17P22 TOP1 NIN ORC2 NFATC1 ZRSR2 RP11-474G23.1 POLE2 MEMO1 ANKRD31 BAZ1B BMS1 BRCA2 MNAT1
CEP83 RPAP3 AGGF1P2 SDAD1 ZNF217 GEMIN5 THSD1 PTPN12 ZNF182 MRPL30 TFAP2A SGO2 GPATCH1 BAZ1A MAT2B RP11-466H18.1 ZCCHC4 CCDC134 RPA1 CRLF3 SH3KBP1 ORC5 TTF1 MRPS9 PYGL
CYB5B CDCA2 DCP2 FAM161A PRPF38A DNA2 C5orf34 VEGFC ALKBH8 C17orf67 NVL CCDC82 BRIP1 AC093616.4 CTNNBL1 SMC4 RP11-603B24.1 GPATCH4 TTC27 TBC1D31 SRPK1 CHD1 RNF20 TTC1 IWS1
NUSAP1 STIL SKA3 PUS10 RRP1B RMI1 MOB1A ZNF235 DDX50 RPL26 HPRT1 ADARB1 NEK2 ADTRP EMP3 WDCP MCM6 SLC5A3 USP10 NMT2 C22orf46P FAM133B SRFBP1 PAK2 TERF2
MYL12A CCM2L OSBPL1A NDC80 RNF214 ZNF567 RNF135 AC073063.10 PRIM1 HAUS1 MRPL39 CEP78 CBX3P2 CNTLN OGFRL1 NOL11 TENT2 AHCTF1 RHOT1 SRGN PMS2 MPHOSPH10 WDR70 MFAP1 ZNF184
RPIA PINX1 SEPTIN7 CKAP2 TXLNG CHEK2 MRPS6 MBLAC2 NKX2-5 FAM81A FARSB PRPS2 DUXAP8 DBF4 NFYB UBXN7 SNX6 YBX1 RECQL RPS23 AP000275.65 RSRC1 MTIF2 ANKRD27 EIF2AK1
